Organism: Caenorhabditis elegans
Source: Alliance of Genome Resources disease annotations
Evidence codes: IEA electronic annotation

Associated genes (1):
- eat-6 (Sodium/potassium-transporting ATPase subunit alpha): implicated via orthology, IEA based on ATP1A1 (Hsa), Atpα (Dme)

Disease: Charcot-Marie-Tooth disease type 2DD
A Charcot-Marie-Tooth disease type 2 characterized by neuropathy mainly affecting the lower limbs that has material basis in heterozygous mutation in the ATP1A1 gene on chromosome 1p13.1.
Identifier: DOID:0111558
Synonyms: ATP1A1-related autosomal dominant Charcot-Marie-Tooth disease type 2; ATP1A1-related CMT2; Charcot-Marie-Tooth disease, axonal, type 2DD; Charcot-Marie-Tooth neuropathy, type 2DD; CMT2DD
Parent terms: is a Charcot-Marie-Tooth disease type 2; is a autosomal dominant disease
